Set: Top 500 upregulated genes in mouse heart with SARS-CoV-2 infection (Day 7) from GEO GSE162113
Species: Mus musculus
Database: Enrichr library COVID-19 Related Gene Sets 2021
Study: GSE162113
Set type: gene sets from coronavirus studies: infection signatures, host interactors and screen hits
Resource: https://maayanlab.cloud/covid19/

Genes (439):
Aak1, Foxj2, Leng8, Patz1, Brf1, Mapkbp1, Pabpc4, Izumo4, Insr, Snapc4, Aatk, Sec24b, Clk2, Kdm4b, Gtf2i, Ankrd13b, Atp6v0a1, Zdhhc1, Kmt2a, Jaml, Usp19, Sfxn2, Kansl3, Akap13, Psmd3,
Dot1l, Igf1r, Gabbr1, Pum1, Tial1, Myh14, Plcg1, Crebbp, Rbm33, Jak3, Sec31b, Tmc4, Spaca6, Slc43a2, R3hdm1, Pbxip1, Pxn, Klhdc8b, Tjap1, Dlg5, Gse1, Pth1r, Setd1b, Fbxl20, Npr1,
Slc12a4, Zcchc2, Trrap, Arid1a, Tep1, Khsrp, Rilp, Arhgap17, Phf12, Phf1, Pcnx3, Srrt, Rgl2, Scaf1, Dffb, Mef2d, Wbp11, Mcoln1, Gga3, Atad3a, Zgpat, Sh2b1, U2af2, Ehmt2, Rsrp1,
Ylpm1, Fnbp1, Gatad2b, Idua, Wdr26, Lmbr1l, Npff, Sec16a, Nav2, Lats1, Kcnq4, Syvn1, Acacb, Hmgxb3, Dgkq, Gpam, Ambra1, Slc22a4, Arhgef1, Fhod1, Ptprf, Wipf2, Sorbs1, Atf7ip, Dgkz,
Mfsd2b, Ankrd33b, Ern1, Vamp2, Kat2a, Nudt8, Ube2i, Dlgap4, Myh7, Szt2, Palm, Camta2, Ube2o, Kmt2e, Dus3l, Cc2d1a, Hs6st1, Baz2a, Sbno2, Slc6a6, Ypel3, Abca2, Wnk4, Cic, Adam22,
Mtor, Fbrsl1, Ccnk, Mypn, Slc12a9, Sf1, Abca7, Nbeal2, Plxnb2, Arnt, Itpr3, Edem2, Prickle3, Cry2, Rnf31, Eef1a2, Prob1, Acsf2, Scrib, Syk, Usp36, Usp54, Casc3, Gbp6, Safb,
Ltbp3, Cul9, Lonp1, Snrnp70, Dctn1, Ppp1r37, Ipo4, Cdc42bpb, Fam219a, Myh7b, Synpo, Akap8, Adamtsl4, Chd4, Ccm2l, Ap2a1, Adarb1, Arhgap26, Myo9b, Als2cl, Cad, Flnc, Safb2, Ndst2, Obscn,
Pdcd6ip, Lrrc45, Ap1g2, Ccdc62, Akap8l, E4f1, Tacc2, Grip2, Rbm22, Brd4, Prr29, Med12, Crtc1, Asxl1, Chd7, Khnyn, Pan2, Cpsf1, Fosl2, Map2k3, Tead3, Wdr81, Fnbp4, Fastkd1, Pcsk4,
Helz2, Podn, Pear1, Rnpepl1, Larp1, Xpo6, Setd5, Scaf11, Slc12a3, Zc3h18, Ubqln2, Zswim8, Atxn2l, Mafg, Dido1, Kcnt1, Man2b1, Dync1h1, Rexo1, Ccdc9, Gigyf1, Phrf1, Fus, Pcnt, Mical3,
Adamtsl5, Pde4c, Fbxo31, Srrm1, Wnk2, Iffo1, Gramd1a, Ndor1, Cherp, Acin1, Alpk3, Sbf1, Bcl9l, Ell, Tbx3, Rnf40, Pabpn1, Prdm9, Rnf111, Carm1, Ulk1, Avil, Grik5, Luc7l2, Sfswap,
Raph1, Ubr4, Crtc2, Mief2, Parp4, Trim25, Sptbn5, Prpf40b, Hdac4, Col7a1, Ptpn21, Ep400, Upf1, Polrmt, Miip, Kat6b, Sptb, Fbrs, Kdm6b, Ciz1, Slc4a3, Acr, Ube4b, Stk38, Prrc2b,
Cnot3, Spen, Recql5, Klhl21, Irs2, Ccnl2, Speg, Ankrd16, Inf2, Ppp1r13l, Dvl3, Synj2, Rere, Tada2b, Sbsn, Ncor2, Mark2, Cep250, Nisch, Vegfa, Adcy6, Pde4dip, Dok7, Naca, Bltp3b,
Rps6kb2, Setd1a, Syt12, Prrc2a, Tnrc6c, Srrm2, Pfkfb3, Pik3r2, Scap, Tbc1d17, Dtx3, Polr2a, Ubr5, U2af1l4, Mink1, Slc2a8, Pom121, Fam193b, Abcf1, Cnnm3, Cdk11b, Nos1ap, Cblb, Mta1, Fryl,
Med25, Trim39, Mllt6, Esyt1, Dock6, Scn4b, Hnrnpl, Gga1, Dennd6b, Ptpn23, Mast3, Etv3, Clasrp, Krabd3, Cant1, Man2c1, Ncln, Csad, Tbx6, Rusc2, Aldh9a1, Slc25a22, Plekhm2, Mbd6, Gaa,
Zfand4, Tecpr1, Son, Lrp1, Anxa11, Cpeb2, Zmiz2, Tgfbrap1, Usp48, Atg2b, Adpgk, Eif4g3, Skic2, Cpsf7, Zmiz1, Kifc2, Agap2, Tnrc6a, Bcl9, Ccdc97, Tns1, Nrbp2, Tbc1d4, Srsf11, Myo18a,
Itga5, Scn4a, Mlxipl, Brpf3, Prdm11, Kmt2b, Kmt2d, Stx16, Gpr157, Bag3, Tor1aip1, Gtf3c2, Rbm25, Samhd1, Mark4, Mroh1, Pias4, Kremen1, Map4k2, Scaf4, Taf4, Agrn, Pfas, Atosb, Lama5, Neurl4,
Mnt, Wiz, Capn15, Synrg, Atp13a1, Sidt2, Cuedc1, Mlxip, Nktr, Slc27a1, Hic2, Gpatch8, Ubr2, Txnrd1, Usp20, Camkk2, Tgfbr3l, Sympk, Piezo1, Dhx37, Coro6, Pdzd2, Slc25a27, Vsig2, Chpf2,
Gdpd3, Slc25a42, Vps52, Megf8, Wdr90, Med13l, Trafd1, Dag1, Zer1, Zcchc14, Itga7, Bag6, Ankrd11
